Structure: virR
Species: Caenorhabditis elegans
Database: WormBase anatomy annotations
Description: Intestino-rectal valve
Identifier: WBbt:0004510
Parent terms: is a rectal valve cell

Genes expressed here (25):
- fut-1 (Alpha-(1,3)-fucosyltransferase fut-1): WBPaper00029194
- tlp-1 (Zinc finger protein tlp-1): WBPaper00029055
- pdf-2 (Pigment dispersing factor homolog pdf-2): WBPaper00035124
- elt-3 (Transcription factor elt-3): WBPaper00003515; WBPaper00032062
- pdf-1 (Pigment dispersing factor homolog pdf-1): WBPaper00035124
- pha-4 (Defective pharyngeal development protein 4): WBPaper00003134; WBPaper00031983
- dyn-1 (Dynamin): WBPaper00002892
- nhr-208 (Nuclear Hormone Receptor family): WBPaper00036257
- klp-3 (Kinesin-like protein;Kinesin-like protein klp-3): uncertain, WBPaper00002848
- lec-8 (putative galaptin lec-8): WBPaper00034766
- num-1 (Numb-related protein 1;PID domain-containing protein): WBPaper00004638
- wrt-5 (Warthog protein 5): WBPaper00003717
- ipla-1 (Intracellular phospholipase A1): WBPaper00031898
- nhr-67 (Nuclear hormone receptor family member nhr-67): WBPaper00035106
- nhr-154 (Nuclear hormone receptor family member nhr-154): WBPaper00036257
- nhr-153 (Nuclear hormone receptor family member nhr-153): WBPaper00036257
- cdf-1 (Cation diffusion facilitator family protein 1;Zinc transporter 1): WBPaper00005255
- apl-1 (Amyloid-beta-like protein): WBPaper00037623
- nhr-207 (Nuclear receptor): WBPaper00029055; WBPaper00036257
- cgt-3 (Ceramide glucosyltransferase 3): WBPaper00032934
- mrp-1 (ABC-type glutathione-S-conjugate transporter): WBPaper00002619; WBPaper00026626
- hsp-43 (SHSP domain-containing protein): WBPaper00004245
- cgt-1 (Ceramide glucosyltransferase 1): WBPaper00032934
- nhx-8 (Sodium/hydrogen exchanger): WBPaper00005421
- fkh-9 (Forkhead transcription factor fkh-9): WBPaper00005730

Genes expressed here: WBPaper00005281 (9):
R09A8.5, R12C12.6, H10E21.1, F55G1.6, C14A4.12, tmem-184, nud-2, pcs-1, ipla-7

Genes expressed here: WBPaper00034741 (4):
inx-11, inx-6, inx-17, inx-20
